# BIOCARTA_ALK_PATHWAY

Organism: Homo sapiens
Source: MSigDB C2, Enrichment Map gene sets

Genes (32):
- ACVR1 (activin A receptor type 1)
- APC (APC regulator of Wnt signaling pathway)
- ATF2 (activating transcription factor 2)
- AXIN1 (axin 1)
- BMP10 (bone morphogenetic protein 10)
- BMP2 (bone morphogenetic protein 2)
- BMP4 (bone morphogenetic protein 4)
- BMP5 (bone morphogenetic protein 5)
- BMP7 (bone morphogenetic protein 7)
- BMPR1A (bone morphogenetic protein receptor type 1A)
- BMPR2 (bone morphogenetic protein receptor type 2)
- DKFZp781O1323
- DVL1 (dishevelled segment polarity protein 1)
- FZD1 (frizzled class receptor 1)
- GATA4 (GATA binding protein 4)
- GSK3B (glycogen synthase kinase 3 beta)
- HNF1A (HNF1 homeobox A)
- MAP3K7 (mitogen-activated protein kinase kinase kinase 7)
- MEF2C (myocyte enhancer factor 2C)
- MYL2 (myosin light chain 2)
- NKX2-5 (NK2 homeobox 5)
- NOG (noggin)
- NPPA (natriuretic peptide A)
- NPPB (natriuretic peptide B)
- RFC1 (replication factor C subunit 1)
- SMAD1 (SMAD family member 1)
- SMAD4 (SMAD family member 4)
- TGFB1 (transforming growth factor beta 1)
- TGFBR1 (transforming growth factor beta receptor 1)
- TGFBR2 (transforming growth factor beta receptor 2)
- TGFBR3 (transforming growth factor beta receptor 3)
- WNT1 (Wnt family member 1)
